proteasome-mediated ubiquitin-dependent protein catabolic process (GO:0043161) (part 2 of 2)
Homo sapiens, miEAA, GO Annotations indirect mature

microRNAs, continued:
hsa-miR-4720-5p, hsa-miR-4721, hsa-miR-4722-3p, hsa-miR-4722-5p, hsa-miR-4723-3p, hsa-miR-4723-5p, hsa-miR-4725-3p, hsa-miR-4725-5p, hsa-miR-4726-3p, hsa-miR-4727-3p, hsa-miR-4728-5p, hsa-miR-4729, hsa-miR-4731-5p, hsa-miR-4733-5p, hsa-miR-4735-3p, hsa-miR-4735-5p, hsa-miR-4738-3p, hsa-miR-4739, hsa-miR-4740-3p, hsa-miR-4741, hsa-miR-4742-3p, hsa-miR-4742-5p, hsa-miR-4743-3p, hsa-miR-4744, hsa-miR-4745-5p,
hsa-miR-4747-5p, hsa-miR-4751, hsa-miR-4752, hsa-miR-4753-3p, hsa-miR-4753-5p, hsa-miR-4755-3p, hsa-miR-4755-5p, hsa-miR-4756-3p, hsa-miR-4756-5p, hsa-miR-4757-5p, hsa-miR-4758-3p, hsa-miR-4758-5p, hsa-miR-4759, hsa-miR-4760-3p, hsa-miR-4760-5p, hsa-miR-4761-3p, hsa-miR-4761-5p, hsa-miR-4762-5p, hsa-miR-4763-3p, hsa-miR-4763-5p, hsa-miR-4764-5p, hsa-miR-4765, hsa-miR-4766-5p, hsa-miR-4768-3p, hsa-miR-4768-5p,
hsa-miR-4770, hsa-miR-4772-3p, hsa-miR-4772-5p, hsa-miR-4773, hsa-miR-4774-3p, hsa-miR-4775, hsa-miR-4776-3p, hsa-miR-4778-3p, hsa-miR-4779, hsa-miR-4781-3p, hsa-miR-4784, hsa-miR-4786-3p, hsa-miR-4786-5p, hsa-miR-4787-3p, hsa-miR-4787-5p, hsa-miR-4789-3p, hsa-miR-4789-5p, hsa-miR-4790-3p, hsa-miR-4793-3p, hsa-miR-4794, hsa-miR-4795-5p, hsa-miR-4796-3p, hsa-miR-4797-5p, hsa-miR-4799-3p, hsa-miR-4799-5p,
hsa-miR-4800-3p, hsa-miR-4800-5p, hsa-miR-4802-3p, hsa-miR-4802-5p, hsa-miR-4803, hsa-miR-483-3p, hsa-miR-483-5p, hsa-miR-484, hsa-miR-485-3p, hsa-miR-485-5p, hsa-miR-486-3p, hsa-miR-486-5p, hsa-miR-487a-3p, hsa-miR-487a-5p, hsa-miR-487b-3p, hsa-miR-487b-5p, hsa-miR-488-3p, hsa-miR-489-3p, hsa-miR-490-3p, hsa-miR-491-3p, hsa-miR-491-5p, hsa-miR-492, hsa-miR-493-3p, hsa-miR-493-5p, hsa-miR-494-3p,
hsa-miR-495-3p, hsa-miR-495-5p, hsa-miR-496, hsa-miR-497-3p, hsa-miR-497-5p, hsa-miR-498-5p, hsa-miR-4999-3p, hsa-miR-4999-5p, hsa-miR-499a-3p, hsa-miR-499a-5p, hsa-miR-499b-3p, hsa-miR-499b-5p, hsa-miR-5000-5p, hsa-miR-5001-3p, hsa-miR-5001-5p, hsa-miR-5002-5p, hsa-miR-5003-3p, hsa-miR-5003-5p, hsa-miR-5004-5p, hsa-miR-5006-3p, hsa-miR-5007-3p, hsa-miR-5007-5p, hsa-miR-5008-3p, hsa-miR-5008-5p, hsa-miR-500a-3p,
hsa-miR-500a-5p, hsa-miR-500b-3p, hsa-miR-501-3p, hsa-miR-501-5p, hsa-miR-5010-3p, hsa-miR-5011-5p, hsa-miR-502-3p, hsa-miR-502-5p, hsa-miR-503-5p, hsa-miR-504-3p, hsa-miR-504-5p, hsa-miR-505-3p, hsa-miR-505-5p, hsa-miR-506-3p, hsa-miR-506-5p, hsa-miR-507, hsa-miR-508-5p, hsa-miR-5087, hsa-miR-5088-3p, hsa-miR-5088-5p, hsa-miR-5089-5p, hsa-miR-509-3-5p, hsa-miR-509-5p, hsa-miR-5092, hsa-miR-5093,
hsa-miR-5094, hsa-miR-510-3p, hsa-miR-5100, hsa-miR-511-3p, hsa-miR-511-5p, hsa-miR-512-3p, hsa-miR-512-5p, hsa-miR-513a-3p, hsa-miR-513a-5p, hsa-miR-513b-5p, hsa-miR-513c-3p, hsa-miR-513c-5p, hsa-miR-514a-3p, hsa-miR-514b-3p, hsa-miR-514b-5p, hsa-miR-515-3p, hsa-miR-516a-3p, hsa-miR-516b-3p, hsa-miR-517-5p, hsa-miR-5186, hsa-miR-5187-3p, hsa-miR-5189-3p, hsa-miR-5189-5p, hsa-miR-518a-5p, hsa-miR-518c-5p,
hsa-miR-5191, hsa-miR-5192, hsa-miR-5193, hsa-miR-5194, hsa-miR-5195-3p, hsa-miR-5196-5p, hsa-miR-5197-3p, hsa-miR-5197-5p, hsa-miR-519a-3p, hsa-miR-519b-3p, hsa-miR-519c-3p, hsa-miR-519d-3p, hsa-miR-519e-3p, hsa-miR-520a-3p, hsa-miR-520a-5p, hsa-miR-520b-3p, hsa-miR-520c-3p, hsa-miR-520d-3p, hsa-miR-520d-5p, hsa-miR-520e-3p, hsa-miR-520f-3p, hsa-miR-520f-5p, hsa-miR-520g-3p, hsa-miR-520g-5p, hsa-miR-520h,
hsa-miR-521, hsa-miR-522-3p, hsa-miR-524-5p, hsa-miR-525-3p, hsa-miR-525-5p, hsa-miR-526b-3p, hsa-miR-526b-5p, hsa-miR-527, hsa-miR-532-3p, hsa-miR-539-3p, hsa-miR-539-5p, hsa-miR-541-3p, hsa-miR-541-5p, hsa-miR-542-3p, hsa-miR-543, hsa-miR-544a, hsa-miR-544b, hsa-miR-545-3p, hsa-miR-545-5p, hsa-miR-548a-3p, hsa-miR-548a-5p, hsa-miR-548aa, hsa-miR-548ab, hsa-miR-548ac, hsa-miR-548ad-5p,
hsa-miR-548ae-3p, hsa-miR-548ae-5p, hsa-miR-548ag, hsa-miR-548ah-3p, hsa-miR-548ah-5p, hsa-miR-548ai, hsa-miR-548aj-3p, hsa-miR-548aj-5p, hsa-miR-548ak, hsa-miR-548al, hsa-miR-548am-3p, hsa-miR-548am-5p, hsa-miR-548an, hsa-miR-548ao-3p, hsa-miR-548ap-3p, hsa-miR-548ap-5p, hsa-miR-548aq-3p, hsa-miR-548aq-5p, hsa-miR-548ar-3p, hsa-miR-548ar-5p, hsa-miR-548as-5p, hsa-miR-548at-5p, hsa-miR-548au-3p, hsa-miR-548au-5p, hsa-miR-548av-3p,
hsa-miR-548av-5p, hsa-miR-548aw, hsa-miR-548ay-5p, hsa-miR-548az-3p, hsa-miR-548az-5p, hsa-miR-548b-3p, hsa-miR-548b-5p, hsa-miR-548ba, hsa-miR-548bb-3p, hsa-miR-548bb-5p, hsa-miR-548c-3p, hsa-miR-548c-5p, hsa-miR-548d-3p, hsa-miR-548d-5p, hsa-miR-548e-3p, hsa-miR-548e-5p, hsa-miR-548f-3p, hsa-miR-548f-5p, hsa-miR-548g-3p, hsa-miR-548g-5p, hsa-miR-548h-3p, hsa-miR-548h-5p, hsa-miR-548i, hsa-miR-548j-3p, hsa-miR-548j-5p,
hsa-miR-548k, hsa-miR-548l, hsa-miR-548n, hsa-miR-548o-5p, hsa-miR-548p, hsa-miR-548s, hsa-miR-548t-3p, hsa-miR-548t-5p, hsa-miR-548u, hsa-miR-548v, hsa-miR-548w, hsa-miR-548x-3p, hsa-miR-548x-5p, hsa-miR-548y, hsa-miR-548z, hsa-miR-549a-3p, hsa-miR-550a-3-5p, hsa-miR-550a-3p, hsa-miR-550a-5p, hsa-miR-550b-2-5p, hsa-miR-551b-5p, hsa-miR-552-3p, hsa-miR-552-5p, hsa-miR-554, hsa-miR-555,
hsa-miR-556-3p, hsa-miR-556-5p, hsa-miR-557, hsa-miR-5571-5p, hsa-miR-5572, hsa-miR-5579-3p, hsa-miR-5579-5p, hsa-miR-558, hsa-miR-5580-3p, hsa-miR-5581-5p, hsa-miR-5582-3p, hsa-miR-5582-5p, hsa-miR-5583-5p, hsa-miR-5584-3p, hsa-miR-5584-5p, hsa-miR-5586-3p, hsa-miR-5587-5p, hsa-miR-5588-5p, hsa-miR-5589-3p, hsa-miR-5589-5p, hsa-miR-559, hsa-miR-5590-3p, hsa-miR-5591-5p, hsa-miR-561-3p, hsa-miR-562,
hsa-miR-563, hsa-miR-564, hsa-miR-567, hsa-miR-568, hsa-miR-5680, hsa-miR-5681a, hsa-miR-5681b, hsa-miR-5682, hsa-miR-5683, hsa-miR-5684, hsa-miR-5688, hsa-miR-5689, hsa-miR-5690, hsa-miR-5691, hsa-miR-5692a, hsa-miR-5692b, hsa-miR-5692c, hsa-miR-5693, hsa-miR-5694, hsa-miR-5696, hsa-miR-5697, hsa-miR-5698, hsa-miR-5699-3p, hsa-miR-570-3p, hsa-miR-570-5p,
hsa-miR-5700, hsa-miR-5701, hsa-miR-5702, hsa-miR-5703, hsa-miR-5704, hsa-miR-571, hsa-miR-573, hsa-miR-574-5p, hsa-miR-575, hsa-miR-577, hsa-miR-578, hsa-miR-5787, hsa-miR-579-3p, hsa-miR-580-3p, hsa-miR-581, hsa-miR-582-3p, hsa-miR-582-5p, hsa-miR-583, hsa-miR-584-3p, hsa-miR-584-5p, hsa-miR-585-5p, hsa-miR-587, hsa-miR-588, hsa-miR-589-3p, hsa-miR-589-5p,
hsa-miR-590-3p, hsa-miR-590-5p, hsa-miR-591, hsa-miR-593-3p, hsa-miR-593-5p, hsa-miR-595, hsa-miR-599, hsa-miR-600, hsa-miR-602, hsa-miR-603, hsa-miR-605-3p, hsa-miR-605-5p, hsa-miR-606, hsa-miR-607, hsa-miR-6072, hsa-miR-6073, hsa-miR-6074, hsa-miR-6077, hsa-miR-6078, hsa-miR-6079, hsa-miR-608, hsa-miR-6081, hsa-miR-6083, hsa-miR-6086, hsa-miR-6088,
hsa-miR-6089, hsa-miR-6090, hsa-miR-610, hsa-miR-612, hsa-miR-6124, hsa-miR-6126, hsa-miR-6127, hsa-miR-6128, hsa-miR-6129, hsa-miR-613, hsa-miR-6130, hsa-miR-6131, hsa-miR-6132, hsa-miR-6133, hsa-miR-6134, hsa-miR-615-3p, hsa-miR-616-3p, hsa-miR-616-5p, hsa-miR-6165, hsa-miR-617, hsa-miR-619-3p, hsa-miR-619-5p, hsa-miR-620, hsa-miR-623, hsa-miR-624-3p,
hsa-miR-624-5p, hsa-miR-625-5p, hsa-miR-627-3p, hsa-miR-628-3p, hsa-miR-628-5p, hsa-miR-629-3p, hsa-miR-630, hsa-miR-631, hsa-miR-633, hsa-miR-634, hsa-miR-635, hsa-miR-636, hsa-miR-637, hsa-miR-640, hsa-miR-641, hsa-miR-642a-3p, hsa-miR-642a-5p, hsa-miR-642b-3p, hsa-miR-646, hsa-miR-649, hsa-miR-6499-3p, hsa-miR-650, hsa-miR-6500-3p, hsa-miR-6500-5p, hsa-miR-6501-3p,
hsa-miR-6501-5p, hsa-miR-6502-3p, hsa-miR-6502-5p, hsa-miR-6504-3p, hsa-miR-6504-5p, hsa-miR-6505-3p, hsa-miR-6505-5p, hsa-miR-6506-5p, hsa-miR-6507-3p, hsa-miR-6507-5p, hsa-miR-6508-5p, hsa-miR-6509-3p, hsa-miR-651-3p, hsa-miR-651-5p, hsa-miR-6510-3p, hsa-miR-6510-5p, hsa-miR-6511a-5p, hsa-miR-6511b-5p, hsa-miR-6512-3p, hsa-miR-6513-3p, hsa-miR-6513-5p, hsa-miR-6514-3p, hsa-miR-6514-5p, hsa-miR-6515-3p, hsa-miR-6515-5p,
hsa-miR-6516-3p, hsa-miR-6516-5p, hsa-miR-652-3p, hsa-miR-653-3p, hsa-miR-653-5p, hsa-miR-654-5p, hsa-miR-655-3p, hsa-miR-655-5p, hsa-miR-656-3p, hsa-miR-657, hsa-miR-659-3p, hsa-miR-660-3p, hsa-miR-660-5p, hsa-miR-661, hsa-miR-663a, hsa-miR-663b, hsa-miR-664a-5p, hsa-miR-664b-3p, hsa-miR-664b-5p, hsa-miR-665, hsa-miR-668-3p, hsa-miR-668-5p, hsa-miR-670-3p, hsa-miR-670-5p, hsa-miR-671-5p,
hsa-miR-6715a-3p, hsa-miR-6715b-3p, hsa-miR-6715b-5p, hsa-miR-6720-3p, hsa-miR-6720-5p, hsa-miR-6721-5p, hsa-miR-6722-3p, hsa-miR-6722-5p, hsa-miR-6724-5p, hsa-miR-6726-5p, hsa-miR-6727-3p, hsa-miR-6728-3p, hsa-miR-6728-5p, hsa-miR-6729-5p, hsa-miR-6730-5p, hsa-miR-6731-5p, hsa-miR-6732-3p, hsa-miR-6732-5p, hsa-miR-6733-3p, hsa-miR-6733-5p, hsa-miR-6734-3p, hsa-miR-6734-5p, hsa-miR-6736-3p, hsa-miR-6736-5p, hsa-miR-6737-3p,
hsa-miR-6737-5p, hsa-miR-6738-3p, hsa-miR-6738-5p, hsa-miR-6739-3p, hsa-miR-6739-5p, hsa-miR-6740-3p, hsa-miR-6741-3p, hsa-miR-6742-3p, hsa-miR-6743-5p, hsa-miR-6744-3p, hsa-miR-6744-5p, hsa-miR-6745, hsa-miR-6746-3p, hsa-miR-6746-5p, hsa-miR-6747-3p, hsa-miR-6748-5p, hsa-miR-6749-3p, hsa-miR-675-3p, hsa-miR-6750-5p, hsa-miR-6752-3p, hsa-miR-6752-5p, hsa-miR-6753-5p, hsa-miR-6755-5p, hsa-miR-6756-3p, hsa-miR-6756-5p,
hsa-miR-6758-3p, hsa-miR-6758-5p, hsa-miR-6759-3p, hsa-miR-6759-5p, hsa-miR-676-3p, hsa-miR-676-5p, hsa-miR-6760-3p, hsa-miR-6760-5p, hsa-miR-6761-5p, hsa-miR-6762-3p, hsa-miR-6763-5p, hsa-miR-6764-3p, hsa-miR-6764-5p, hsa-miR-6765-3p, hsa-miR-6765-5p, hsa-miR-6766-5p, hsa-miR-6767-5p, hsa-miR-6768-3p, hsa-miR-6768-5p, hsa-miR-6769a-5p, hsa-miR-6769b-3p, hsa-miR-6769b-5p, hsa-miR-6770-5p, hsa-miR-6771-3p, hsa-miR-6771-5p,
hsa-miR-6772-3p, hsa-miR-6773-3p, hsa-miR-6773-5p, hsa-miR-6774-5p, hsa-miR-6776-5p, hsa-miR-6777-3p, hsa-miR-6777-5p, hsa-miR-6778-3p, hsa-miR-6778-5p, hsa-miR-6779-5p, hsa-miR-6780a-3p, hsa-miR-6780a-5p, hsa-miR-6780b-5p, hsa-miR-6781-3p, hsa-miR-6782-5p, hsa-miR-6783-3p, hsa-miR-6783-5p, hsa-miR-6785-3p, hsa-miR-6785-5p, hsa-miR-6786-3p, hsa-miR-6787-3p, hsa-miR-6788-5p, hsa-miR-6789-3p, hsa-miR-6790-3p, hsa-miR-6790-5p,
hsa-miR-6791-3p, hsa-miR-6791-5p, hsa-miR-6792-3p, hsa-miR-6792-5p, hsa-miR-6793-3p, hsa-miR-6793-5p, hsa-miR-6794-3p, hsa-miR-6794-5p, hsa-miR-6795-3p, hsa-miR-6795-5p, hsa-miR-6796-3p, hsa-miR-6796-5p, hsa-miR-6797-5p, hsa-miR-6798-3p, hsa-miR-6798-5p, hsa-miR-6799-5p, hsa-miR-6800-3p, hsa-miR-6800-5p, hsa-miR-6801-3p, hsa-miR-6801-5p, hsa-miR-6802-5p, hsa-miR-6804-3p, hsa-miR-6804-5p, hsa-miR-6805-3p, hsa-miR-6805-5p,
hsa-miR-6806-3p, hsa-miR-6806-5p, hsa-miR-6807-3p, hsa-miR-6807-5p, hsa-miR-6808-3p, hsa-miR-6808-5p, hsa-miR-6809-3p, hsa-miR-6810-3p, hsa-miR-6810-5p, hsa-miR-6811-3p, hsa-miR-6811-5p, hsa-miR-6812-3p, hsa-miR-6812-5p, hsa-miR-6814-5p, hsa-miR-6815-5p, hsa-miR-6816-5p, hsa-miR-6817-3p, hsa-miR-6818-3p, hsa-miR-6818-5p, hsa-miR-6819-3p, hsa-miR-6819-5p, hsa-miR-6821-3p, hsa-miR-6822-5p, hsa-miR-6823-5p, hsa-miR-6824-3p,
hsa-miR-6824-5p, hsa-miR-6825-5p, hsa-miR-6826-3p, hsa-miR-6826-5p, hsa-miR-6827-3p, hsa-miR-6827-5p, hsa-miR-6828-5p, hsa-miR-6829-3p, hsa-miR-6829-5p, hsa-miR-6830-3p, hsa-miR-6831-5p, hsa-miR-6832-5p, hsa-miR-6833-3p, hsa-miR-6833-5p, hsa-miR-6834-3p, hsa-miR-6834-5p, hsa-miR-6835-3p, hsa-miR-6836-3p, hsa-miR-6836-5p, hsa-miR-6838-3p, hsa-miR-6838-5p, hsa-miR-6839-5p, hsa-miR-6840-3p, hsa-miR-6841-5p, hsa-miR-6842-3p,
hsa-miR-6842-5p, hsa-miR-6843-3p, hsa-miR-6844, hsa-miR-6845-3p, hsa-miR-6847-3p, hsa-miR-6847-5p, hsa-miR-6848-3p, hsa-miR-6849-3p, hsa-miR-6849-5p, hsa-miR-6851-5p, hsa-miR-6852-3p, hsa-miR-6852-5p, hsa-miR-6853-5p, hsa-miR-6854-3p, hsa-miR-6854-5p, hsa-miR-6855-3p, hsa-miR-6855-5p, hsa-miR-6856-5p, hsa-miR-6857-3p, hsa-miR-6857-5p, hsa-miR-6858-3p, hsa-miR-6858-5p, hsa-miR-6859-3p, hsa-miR-6859-5p, hsa-miR-6860,
hsa-miR-6861-5p, hsa-miR-6864-3p, hsa-miR-6864-5p, hsa-miR-6865-3p, hsa-miR-6865-5p, hsa-miR-6866-3p, hsa-miR-6866-5p, hsa-miR-6867-3p, hsa-miR-6867-5p, hsa-miR-6868-3p, hsa-miR-6868-5p, hsa-miR-6869-5p, hsa-miR-6870-5p, hsa-miR-6871-3p, hsa-miR-6871-5p, hsa-miR-6872-3p, hsa-miR-6873-3p, hsa-miR-6873-5p, hsa-miR-6874-3p, hsa-miR-6874-5p, hsa-miR-6875-3p, hsa-miR-6875-5p, hsa-miR-6876-5p, hsa-miR-6877-3p, hsa-miR-6878-3p,
hsa-miR-6878-5p, hsa-miR-6879-3p, hsa-miR-6880-3p, hsa-miR-6881-3p, hsa-miR-6881-5p, hsa-miR-6882-5p, hsa-miR-6883-5p, hsa-miR-6884-5p, hsa-miR-6885-3p, hsa-miR-6885-5p, hsa-miR-6886-3p, hsa-miR-6887-3p, hsa-miR-6887-5p, hsa-miR-6888-3p, hsa-miR-6888-5p, hsa-miR-6889-5p, hsa-miR-6890-3p, hsa-miR-6890-5p, hsa-miR-6891-3p, hsa-miR-6891-5p, hsa-miR-6892-3p, hsa-miR-6892-5p, hsa-miR-6893-5p, hsa-miR-6894-5p, hsa-miR-6895-3p,
hsa-miR-6895-5p, hsa-miR-7-5p, hsa-miR-708-3p, hsa-miR-7106-5p, hsa-miR-7107-5p, hsa-miR-7108-5p, hsa-miR-7109-3p, hsa-miR-7109-5p, hsa-miR-7110-3p, hsa-miR-7110-5p, hsa-miR-7111-3p, hsa-miR-7111-5p, hsa-miR-7113-3p, hsa-miR-7113-5p, hsa-miR-7114-5p, hsa-miR-7150, hsa-miR-7151-3p, hsa-miR-7152-3p, hsa-miR-7152-5p, hsa-miR-7153-5p, hsa-miR-7154-3p, hsa-miR-7154-5p, hsa-miR-7155-3p, hsa-miR-7155-5p, hsa-miR-7156-5p,
hsa-miR-7157-3p, hsa-miR-7157-5p, hsa-miR-7158-3p, hsa-miR-7158-5p, hsa-miR-7159-3p, hsa-miR-7159-5p, hsa-miR-7160-3p, hsa-miR-7160-5p, hsa-miR-7161-5p, hsa-miR-7162-3p, hsa-miR-7162-5p, hsa-miR-744-3p, hsa-miR-744-5p, hsa-miR-7515, hsa-miR-758-3p, hsa-miR-758-5p, hsa-miR-759, hsa-miR-760, hsa-miR-761, hsa-miR-762, hsa-miR-764, hsa-miR-765, hsa-miR-766-3p, hsa-miR-766-5p, hsa-miR-767-5p,
hsa-miR-769-3p, hsa-miR-769-5p, hsa-miR-770-5p, hsa-miR-7703, hsa-miR-7705, hsa-miR-7843-3p, hsa-miR-7845-5p, hsa-miR-7847-3p, hsa-miR-7848-3p, hsa-miR-7849-3p, hsa-miR-7850-5p, hsa-miR-7851-3p, hsa-miR-7852-3p, hsa-miR-7854-3p, hsa-miR-7855-5p, hsa-miR-7856-5p, hsa-miR-7974, hsa-miR-7977, hsa-miR-7978, hsa-miR-8054, hsa-miR-8055, hsa-miR-8056, hsa-miR-8057, hsa-miR-8060, hsa-miR-8061,
hsa-miR-8062, hsa-miR-8063, hsa-miR-8064, hsa-miR-8066, hsa-miR-8067, hsa-miR-8068, hsa-miR-8071, hsa-miR-8075, hsa-miR-8076, hsa-miR-8078, hsa-miR-8082, hsa-miR-8083, hsa-miR-8084, hsa-miR-8085, hsa-miR-8087, hsa-miR-8089, hsa-miR-8485, hsa-miR-873-3p, hsa-miR-873-5p, hsa-miR-874-3p, hsa-miR-875-3p, hsa-miR-875-5p, hsa-miR-877-3p, hsa-miR-877-5p, hsa-miR-885-5p,
hsa-miR-887-5p, hsa-miR-888-5p, hsa-miR-889-3p, hsa-miR-890, hsa-miR-891a-3p, hsa-miR-891a-5p, hsa-miR-891b, hsa-miR-892b, hsa-miR-892c-3p, hsa-miR-892c-5p, hsa-miR-9-5p, hsa-miR-920, hsa-miR-921, hsa-miR-924, hsa-miR-92a-1-5p, hsa-miR-92a-2-5p, hsa-miR-92a-3p, hsa-miR-92b-3p, hsa-miR-93-3p, hsa-miR-93-5p, hsa-miR-935, hsa-miR-936, hsa-miR-937-5p, hsa-miR-938, hsa-miR-939-3p,
hsa-miR-939-5p, hsa-miR-940, hsa-miR-941, hsa-miR-942-3p, hsa-miR-942-5p, hsa-miR-944, hsa-miR-95-5p, hsa-miR-9500, hsa-miR-96-3p, hsa-miR-96-5p, hsa-miR-98-3p, hsa-miR-98-5p, hsa-miR-99a-5p, hsa-miR-99b-3p
